microRNA set: BCL10
Species: Homo sapiens
Database: miEAA, NPInter mature

microRNAs (23):
- hsa-miR-370-3p
- hsa-miR-3148
- hsa-miR-628-3p
- hsa-miR-186-3p
- hsa-miR-4282
- hsa-miR-424-3p
- hsa-miR-100-5p
- hsa-miR-93-3p
- hsa-miR-875-3p
- hsa-miR-873-5p
- hsa-miR-105-3p
- hsa-miR-3128
- hsa-miR-155-3p
- hsa-miR-128-3p
- hsa-miR-4311
- hsa-miR-4328
- hsa-miR-384
- hsa-miR-22-3p
- hsa-miR-548u
- hsa-miR-513a-3p
- hsa-miR-485-3p
- hsa-miR-188-3p
- hsa-miR-4276
